Gene list: PMC10243915-uxad037 Suppl Supplementary Table S1B-Table s3b.pdf-9-MAST3 MAST3
Species: Homo sapiens
Database: Enrichr library Rummagene kinases
Study: PMC10243915
Set type: gene sets mined from supplementary tables of open-access papers
Resource: https://rummagene.com/

Genes (42):
- ATP5F1C (ATP synthase F1 subunit gamma)
- CAB39L (calcium binding protein 39 like)
- CBX3 (chromobox 3)
- CCNY (cyclin Y)
- CHCHD2 (coiled-coil-helix-coiled-coil-helix domain containing 2)
- CHCHD2P9 (coiled-coil-helix-coiled-coil-helix domain containing 2 pseudogene 9)
- COMMD8 (COMM domain containing 8)
- COQ8A (coenzyme Q8A)
- CYFIP2 (cytoplasmic FMR1 interacting protein 2)
- DCUN1D5 (defective in cullin neddylation 1 domain containing 5)
- EDEM1 (ER degradation enhancing alpha-mannosidase like protein 1)
- EXOSC1 (exosome component 1)
- HIF1AN (hypoxia inducible factor 1 subunit alpha inhibitor)
- IFI44 (interferon induced protein 44)
- LRR1 (leucine rich repeat protein 1)
- MADD (MAP kinase activating death domain)
- MINDY3 (MINDY lysine 48 deubiquitinase 3)
- NAP1L5 (nucleosome assembly protein 1 like 5)
- NOC3L (NOC3 like DNA replication regulator)
- PIP5K1C (phosphatidylinositol-4-phosphate 5-kinase type 1 gamma)
- PNPT1 (polyribonucleotide nucleotidyltransferase 1)
- POLG (DNA polymerase gamma, catalytic subunit)
- PYGB (glycogen phosphorylase B)
- RB1 (RB transcriptional corepressor 1)
- RNF170 (ring finger protein 170)
- RTCA (RNA 3'-terminal phosphate cyclase)
- SAFB (scaffold attachment factor B)
- SMC2 (structural maintenance of chromosomes 2)
- SRSF4 (serine and arginine rich splicing factor 4)
- SUPT5H (SPT5 homolog, DSIF elongation factor subunit)
- TDRD7 (tudor domain containing 7)
- TMEM50B (transmembrane protein 50B)
- TRIP4 (thyroid hormone receptor interactor 4)
- TRMT10A (tRNA methyltransferase 10A)
- UBA1 (ubiquitin like modifier activating enzyme 1)
- UBXN7 (UBX domain protein 7)
- UHMK1 (U2AF homology motif kinase 1)
- VHL (von Hippel-Lindau tumor suppressor)
- WDR82 (WD repeat domain 82)
- ZCCHC10 (zinc finger CCHC-type containing 10)
- ZNF408 (zinc finger protein 408)
- ZNRF2 (zinc and ring finger 2)
